# protein kinase A catalytic subunit binding

Organism: Schizosaccharomyces pombe
Source: Gene Ontology annotations
Aspect: molecular function
Evidence codes: IBA biological aspect of ancestor

Binding to one or both of the catalytic subunits of protein kinase A.

Genes annotated directly (1):
- cgs1 (cAMP-dependent protein kinase regulatory subunit Cgs1): enables, IBA

Identifier: GO:0034236
Synonyms: PKA catalytic subunit binding
Parent terms: is a protein kinase binding; is a protein kinase A binding
